Curated Gene Ontology annotations of one organism
Evidence codes: EXP inferred from experiment; IDA direct assay; ISS sequence or structural similarity

adhesion of symbiont to host cell (biological process, GO:0044650)
- AMA-1 (Apical membrane antigen 1): involved in, EXP PMID:26731670

extracellular region (cellular component, GO:0005576)
- MSP9 (Merozoite surface protein 9): located in, ISS
- MSP1 (Merozoite surface protein 1): located in, ISS

plasma membrane (cellular component, GO:0005886)
- MSP9: located in, ISS
- MSP1: located in, ISS
- MSP2 (Merozoite surface protein 2): located in, EXP PMID:24218484; located in, EXP PMID:3293051

symbiont-containing vacuole (cellular component, GO:0020003)
- P04927 (S-antigen protein): located in, IDA PMID:2406433

vacuolar membrane (cellular component, GO:0005774)
- MSP1: located in, ISS

Organism: Plasmodium falciparum FC27/Papua New Guinea
